Gene list: establishment of protein localization to vacuole
Species: Homo sapiens
Database: Harmonizome dataset GO Biological Process Annotations 2015
Description: The directed movement of a protein to a specific location in a vacuole. (Gene Ontology, GO_0072666)
Link: http://amigo.geneontology.org/amigo/term/GO:0072666
Set type: biological process

Genes (25):
AP3B1 AP3M1 BECN1 GCC2 GOSR2 HGS NAGPA NEDD4 PIK3R4 RAB7A SCARB2 SNF8 SNX16 SORL1 TNFAIP3 TRAPPC8 VPS13A VPS13C VPS13D VPS25 VPS28 VPS41 VTI1A VTI1B ZFYVE16
